muscle tissue disease
Homo sapiens, Harmonizome dataset GWASdb SNP-Disease Associations

Link: http://jjwanglab.org/gwasdb/gwasdb2/gwasdb2/go_trait/DOID:66
Set type: disease
Association: gene-disease associations by manual GWAS curation
Measurement: genetic association by data aggregation from genome-wide association and other genetic association studies

Genes (269):
CETP, GCKR, AKAP13, HSPB7, BAG3, SOX5, FADS2, CHN2, TRHR, SLCO3A1, ZBTB17, LPA, APOC1, TMEM258, PCSK5, SLCO1B1, FHIT, BUD13, RYR1, COL17A1, CLMN, GPN1, LPL, IFT172, HCG22,
CELSR2, ZNF512, APOE, ZPR1, SPATA31H1, ESRRG, RUNX1, LOC339975, ASB18, ADD2, APOA5, LMNTD2, GTF3C2, SLC8A1, DNAJC5B, DHX16, ABCA1, RAF1, FGF1, DYNC2H1, RPS6KA1, WWOX, CNKSR3, TTC7A, PRDM16,
LDLRAD3, CRPPA, EXT1, PAIP2B, TOMM40, ZNF204P, FADS1, REDIC1, RBMS3, FBXL18, ADGRB3, APOC1P1, DYSF, PHF11, SLC28A3, NECTIN2, COBLL1, FNDC4, PLCL1, CNTNAP5, SCN11A, PRIM2, MARCHF1, AKAP6, GLIS1,
TSPAN9, KRT82, SLC4A1AP, TDP2, DNAJC7, ARL15, SHISA9, LIPC, ABCB5, HOTTIP, IQCK, MYRF, SLC12A3, ARMC2, ANTXR1, ATXN1, PPM1G, MLXIPL, GRM3, EIF2B4, BABAM2, NCAM2, DCPS, ZNF513, APOL3,
NRBP1, RBFOX1, SNX17, KIF16B, MRC2, NUDCD1, DLGAP1, FBXL7, GRIA4, APCDD1L, GPRC5B, IGF1, PHLDB2, KIAA0319, COL13A1, CTNNA3, NRP1, ZBBX, MCF2L2, KCNB2, KAT2B, SH3BP4, ELOVL5, SLC26A9, SLC24A4,
CALCR, OFCC1, KRT84, MICA, GUCY2D, SETD5, FEN1, LRRC49, LDLR, VWC2L, RIMS1, KCNQ5, ASTN2, SLC9A9, ZNF618, ST3GAL3, SCARA3, SLIT2, MTMR2, CSMD2, TASP1, ATP8B1, NRDE2, NYAP2, DPYD,
KHDC1L, KDM4B, SLC38A4, NXPH1, EPB41L4A, CLNK, DNAH9, OPCML, UTP20, CDH4, ST8SIA1, TEAD3, OTOGL, ULK4, SLC35F3, MCTP2, KCNQ1, MATN2, AMPD3, DGKI, SEZ6L, GAB1, LOC145845, SOSTDC1, HS6ST3,
TPTE2P6, BMERB1, RHPN2, THRB, CACNA1I, NELL1, KPNA5, NAALAD2, ADGRG5, ROBO2, PPP6R1, ITPR2, XDH, THAP10, TBL2, PIGN, F13A1, ATP10B, FRMD4A, DEXI, KCNMA1, NRXN2, MSH5, PPARD, TBXAS1,
PACRG, PRICKLE2, ERBB4, TULP1, APOB, ABCC9, NPAS3, STAU2, BAZ1B, SP140, FOXP1, PLCG2, COL5A3, ZNF217, CCT5, LDAF1, GALNT2, USP6NL, CDKAL1, L3MBTL4, GRAP2, CDHR5, MPZL1, MACROD2, DDX55,
LINC02873, SPATA17, TM4SF4, N4BP1, LOC100506274, OXR1, TANC1, LHFPL3, RASSF8, ST8SIA4, CDH18, CCDC81, TMC1, GRIN2A, EXT2, FOXN3, DCUN1D2, DYNLT5, KLHDC7A, SLC22A23, GADL1, GLRX3, LARP6, PSORS1C3, FSTL4,
DOCK1, SAMD12, PBX1, MTHFS, KDM1B, MIOS, SMYD3, SGCD, DCDC2, GDPD5, COL25A1, APP, THSD4, KCNIP4, LIN7A, ALDH9A1, PCDH9, LOC100507462, SIPA1L1
